microRNA set: NONMMUG006838
Species: Mus musculus
Database: miEAA, NPInter mature

microRNAs (7):
mmu-miR-1192, mmu-miR-193a-3p, mmu-miR-193b-3p, mmu-miR-216b-5p, mmu-miR-326-3p, mmu-miR-330-5p, mmu-miR-495-3p
